Organism: Homo sapiens
Source: Harmonizome dataset COMPARTMENTS Text-mining Protein Localization Evidence Scores
Set type: cellular component
Association: protein-cellular component associations from automated text-mining of biomedical literature
Measurement: association by text-mining

Genes (36):
SST, SSR3, SSR1, SNED1, NLGN2, AGRN, PRSS12, SSR2, IPO13, PPAN, CXCR6, LSR, SRR, CXCL16, KLK1, DNASE2, IGF1R, LRBA, EXOC2, KLKB1, SIL1, FBXL20, STOM, VIP, RHEB,
CD7, AMPH, RALA, GPI, OLR1, NPS, SMUG1, PGR, MKI67, CALCA, SDC2

Gene set: subsynaptic reticulum
An elaborate tubulolamellar membrane system that underlies the postsynaptic cell membrane. (Gene Ontology, GO_0071212)
